Gene set: neural crest cell fate specification (GO:0014036)
Species: Danio rerio
Database: FishEnrichr library GO Biological Process GeneRIF
Set type: genes linked to the term through PubMed papers that mention both

Genes (18):
- chd7 (chromodomain helicase DNA binding protein 7)
- neurog1 (neurogenin 1)
- zic1 (zic family member 1 (odd-paired homolog, Drosophila))
- zic4 (zic family member 4)
- hdac1 (histone deacetylase 1)
- mitfa (melanocyte inducing transcription factor a)
- bmper (BMP binding endothelial regulator)
- tfap2a (transcription factor AP-2 alpha)
- parp3 (poly (ADP-ribose) polymerase family, member 3)
- pax3a (paired box 3a)
- prdm1a (PR domain containing 1a, with ZNF domain)
- snw1 (SNW domain containing 1)
- foxd3 (forkhead box D3)
- ltk (leukocyte receptor tyrosine kinase)
- olig4 (oligodendrocyte transcription factor 4)
- sox10 (SRY-box transcription factor 10)
- reck (reversion-inducing-cysteine-rich protein with kazal motifs)
- sox5 (SRY-box transcription factor 5)
